GO term: actin cytoskeleton organization
Species: Caenorhabditis elegans
Database: Gene Ontology annotations
Description: A process that is carried out at the cellular level which results in the assembly, arrangement of constituent parts, or disassembly of cytoskeletal structures comprising actin filaments and their associated proteins.
Identifier: GO:0030036
Synonyms: actin cytoskeleton organisation
Parent terms: is a cytoskeleton organization; is a actin filament-based process
Child terms with annotated genes: actin filament organization (88); cortical actin cytoskeleton organization (27); establishment or maintenance of actin cytoskeleton polarity (6); actomyosin structure organization (57); myosin filament organization (10); paramyosin filament assembly or disassembly (1); presynaptic actin cytoskeleton organization (1)
Aspect: biological process
Evidence codes: IBA biological aspect of ancestor; IDA direct assay; IEA electronic annotation; IMP mutant phenotype; ISS sequence or structural similarity

Genes annotated directly (11):
- ced-1 (Cell death abnormality protein 1): involved in, IDA PMID:15744306
- pha-2 (Homeobox protein HEX homolog pha-2): involved in, IMP PMID:16806153
- ced-12 (Cell death abnormality protein 12): involved in, IMP PMID:11703939; IMP PMID:11703940; IMP PMID:15744306
- unc-70 (Spectrin beta chain): involved in, IBA; IEA
- vab-19 (ANK_REP_REGION domain-containing protein): involved in, IMP PMID:14534136
- wve-1 (WH2 domain-containing protein;Wiskott-Aldrich syndrome protein family member): involved in, IEA; IBA
- act-4 (Actin;Actin-4): involved in, ISS PMID:2795655
- unc-53 (Adapter protein unc-53;Calponin-homology (CH) domain-containing protein): involved in, ISS PMID:12091307
- cap-2 (F-actin-capping protein subunit beta): involved in, IDA PMID:8257793; IEA; IBA
- pat-6 (Paralyzed arrest at two-fold protein 6): involved in, IEA; IBA
- ced-2 (Cell death abnormality protein 2;SH3 domain-containing protein): involved in, IMP PMID:15744306

Genes annotated directly: involved in, IEA (13):
- arx-3 (Actin-related protein 2/3 complex subunit)
- arx-7 (Actin-related protein 2/3 complex subunit 5)
- C46H11.3 (putative actin-related protein 2/3 complex subunit 5)
- ced-10 (Ras-related protein ced-10)
- cyk-1 (WAPL domain-containing protein)
- daam-1 (FH2 domain-containing protein)
- fhod-1 (FH1/FH2 domain-containing protein 3;FH1/FH2 domain-containing protein 3-like;Formin HOmology Domain)
- fln-1 (Calponin-homology (CH) domain-containing protein;FiLamiN (actin binding protein) homolog)
- fln-2 (Calponin-homology (CH) domain-containing protein;Filamin-A;ZM domain-containing protein)
- frl-1 (GBD/FH3 domain-containing protein)
- inft-2 (FH2 domain-containing protein)
- pod-1 (Coronin-7)
- rac-2 (Ras-related protein rac-2)

Genes annotated directly: involved in, IBA (20):
- alp-1 (LIM zinc-binding domain-containing protein;PDZ and LIM domain protein Zasp)
- atn-1 (Alpha-actinin, sarcomeric)
- cap-1 (F-actin-capping protein subunit alpha)
- cnt-1 (ANK_REP_REGION domain-containing protein;Arf-GAP with coiled-coil, ANK repeat and PH domain-containing protein 2;Truncated cnt-1)
- D2096.11 (GAR domain-containing protein)
- ehbp-1 (EH domain-binding protein 1)
- exc-9 (Cysteine-rich protein 1)
- F26F4.5 (Calponin-homology (CH) domain-containing protein)
- F39G3.3 (Histone H3-K79 methyltransferase)
- F59C12.3 (Angiomotin_C domain-containing protein)
- gei-1 (START domain-containing protein)
- M116.5 (Calponin homology domain-containing protein)
- osg-1 (Rho guanine nucleotide exchange factor osg-1)
- sma-1 (Spectrin beta chain)
- spc-1 (Spectrin alpha chain)
- spc-2 (SPeCtrin)
- T15B12.1 (Calponin-homology (CH) domain-containing protein)
- tln-1 (FERM domain-containing protein;I/LWEQ domain-containing protein;Talin central domain-containing protein)
- valv-1 (Cysteine-rich protein 1)
- ZK1321.4 (PDZ domain-containing protein)

Further genes annotated to more specific terms (138):
abi-1, act-1, act-2, act-3, add-1, aipl-1, ani-1, ani-2, ani-3, arx-1, arx-2, arx-4, arx-5, arx-6, B0303.7, cas-1, cas-2, cdap-2, cdc-42, ced-3, ced-4, ced-9, chc-1, chw-1, citk-1,
citk-2, clik-1, clik-2, cor-1, cpn-1, cpn-2, cpn-3, cpn-4, crp-1, cul-3, ddl-1, ddl-2, dyb-1, dyc-1, dys-1, egg-3, egg-4, egg-5, egl-1, erm-1, exc-6, F53E2.2, fli-1, frg-1, gex-3,
gsnl-1, hcp-2, hipr-1, hmp-1, hmp-2, hmr-1, hum-1, hum-10, hum-2, hum-4, hum-5, hum-6, hum-8, ifas-1, ifas-2, ifas-3, igdb-1, igdb-2, ipla-2, ipla-3, let-502, lev-11, lgl-1, mei-1, mel-26,
mig-2, mrck-1, mup-2, myo-1, myo-2, myo-3, myo-5, myo-6, nab-1, nmad-1, nmy-3, pat-10, pat-4, pes-7, pfn-2, pfn-3, plst-1, pph-6, rga-3, rga-6, rho-1, ric-7, rsf-1, rtkn-1, saps-1,
sgn-1, slo-1, sorb-1, spe-15, stn-1, syg-1, tag-138, tag-273, tmd-2, tnt-2, tnt-3, tnt-4, ttc-17, tth-1, twf-2, unc-15, unc-22, unc-27, unc-33, unc-44, unc-45, unc-5, unc-52, unc-54, unc-6,
unc-78, unc-82, unc-87, unc-89, unc-94, unc-96, unc-98, viln-1, W02H5.2, wshc-5, Y57G11C.1147, Y71H2AM.12, zoo-1
